Set: KIAA2013
Species: Homo sapiens
Database: Enrichr library BioPlex 2017
Set type: proteins that physically interact with the named protein or belong to its complex
Resource: http://bioplex.hms.harvard.edu/

Genes (19):
- P2RY12 (purinergic receptor P2Y12)
- ATP6V0A1 (ATPase H+ transporting V0 subunit a1)
- ATP6AP2 (ATPase H+ transporting accessory protein 2)
- CHRND (cholinergic receptor nicotinic delta subunit)
- HSPA5 (heat shock protein family A (Hsp70) member 5)
- ATP6AP1 (ATPase H+ transporting accessory protein 1)
- AMIGO1 (adhesion molecule with Ig like domain 1)
- ATP6V0D1 (ATPase H+ transporting V0 subunit d1)
- ATP6V0D2 (ATPase H+ transporting V0 subunit d2)
- ATP6V0A2 (ATPase H+ transporting V0 subunit a2)
- CSGALNACT2 (chondroitin sulfate N-acetylgalactosaminyltransferase 2)
- VMA12 (vacuolar ATPase assembly factor VMA12)
- CLDND1 (claudin domain containing 1)
- VMA21 (vacuolar ATPase assembly factor VMA21)
- ATP6V1F (ATPase H+ transporting V1 subunit F)
- VMA22 (vacuolar ATPase assembly factor VMA22)
- ZACN (zinc activated ion channel)
- TMBIM6 (transmembrane BAX inhibitor motif containing 6)
- ATP6V0C (ATPase H+ transporting V0 subunit c)
